Organism: Homo sapiens
Source: ChEA3 tissue library, breast
Content: genes co-expressed with the factor in samples of this tissue

Co-expressed genes (300):
BACH2, RTP5, CXCR3, RP11-641A6.5, RP11-972P1.8, WHRN, RP11-46I8.1, CTC-412M14.6, ZNF335, BX682235.1, LELP1, PRAMEF29P, XXYAC-YR12DB5.1, IL6RP1, MUPP, HTR3D, PRADC1P1, AC005008.3, CTD-2017D15.1, COL11A2P1, HMGN2P19, RP13-228J13.10, RP11-8L8.1, RP11-451O18.1, OR5G1P,
FRMD8P1, RP11-561B11.1, SEC14L2, SERPINA7P1, OR9G3P, PAXBP1P1, ALOX12P1, MED15P3, RP11-671E7.1, TREML5P, PRPF19P1, RNPS1P1, IGLC4, NXF5, RP11-221H10.2, MTCO3P46, TAAR4P, IGHV1OR21-1, NSFL1C, RP11-109E12.4, TULP3P1, RP11-101B14.1, OSTCP2, BCRP9, ADGRF5P2,
RP11-379P1.4, RP1-229K20.8, TRBV2, KCTD2, NDUFB4P4, RP11-555H23.1, IGLV3-31, ATP5PDP4, RP11-406A20.5, POLR2KP2, KB-288A10.19, MTND4LP21, DUTP4, OR4S1, SELPLG, BFSP2, RPS26P21, KRTAP4-7, OR5M1, RP1-229K20.9, TRAV8-6, CTD-2564P9.3, IFNA13, WNT10A, CYTH2,
FAM186A, BPY2, BPY2B, BPY2C, GPR33, RP11-330M2.3, INPP5K, SEC31B, CIAO2AP1, NEUROD6, METTL17, AC244489.1, AC073464.6, LRWD1, CRY2, CHRNB3, DDTP1, FNBP1P1, OR2I1, NPIPA8, CYCSP32, OR7E149P, RP11-599B13.6, MTAPP1, RPL12P44,
ST13P18, RP11-382N13.6, GRXCR1, CFL1P6, TRBV3-1, PIWIL2, RPS20P22, HINT2P1, IQCF6, GAPDHP41, MTND5P41, USP17L1, TNPO1P1, GHRL, ABRA, CYTH1, RP11-456A14.1, GIMAP5, FYN, SEMA6C, RBBP8P1, RP11-134K13.2, RP11-627D16.2, NOX3, RP11-420K14.3,
GZMOP, KRT18P13, RP11-727F15.14, KIF21B, MARF1, SUMO2P7, EEF1A1P19, CLDN15, CLDN18, GPR4, SLA, UBE2L4, RP11-373E16.1, EZH1, AC112198.1, RP11-748H22.2, STAT5A, TMEM81, ZNF831, RP11-16E23.4, CBY2, RP11-393N4.2, RP1-305G21.1, PLEKHO1, PPP1R15A,
HORMAD2, RP11-23F23.3, OR51A10P, SUGP1, RP11-19G24.2, THEMIS3P, PRF1, GFOD3P, PPY2P, KCP, UCMA, REEP1, ARB2BP, ZNF92P1Y, PRAMEF9, IKZF1, ZNF971P, PCDHB19P, DUXAP11, JAML, RNF113A, HDAC1P2, CBX7, TECTA, NOP53,
CST12P, RP11-338C15.2, C4orf50, THRA, CNIH3, CPXM1, PER1, SNX11, FNBP1, IFITM4P, LAIR2, KDM6B, TNRC18P3, NOP56P2, RPL15P21, TMEM143, FAM209B, CXCR6, THUMPD3P1, ANKZF1, SYN2, AC108039.3, ZNF749, RP11-113D19.9, RP11-436H11.1,
BOD1P1, WASF4P, TSHR, RELB, RP11-236F9.2, DNAI2, RNF222, USP29, FLT1, LBH, ZSCAN26, AP002381.2, RP11-278L15.6, RCBTB2P1, VAMP2, ATP6V1F, CD6, PCDH12, SH2D3C, PPP1R16B, CD209, TAGAP, RHBDD2, CXCR4, TMEM232,
RP11-501H19.2, N4BP1, CCDC69, TSPYL2, RGCC, PRKCH, OR12D2, FNDC9, IFNL1, ZNF141, EXOC3L2, CDH23, RP13-685P2.8, SH2D2A, HLA-E, AC134915.1, ZNF416, RPEP3, RP11-270M14.1, RALGDS, RP5-878I13.1, ZNF418, IGLV2-28, TGFBR3, SLC66A2,
RP11-106M3.2, RFLNB, ZNF561, PLA2G5, STAT4, RGPD4, GRK5, SCARF1, ARID5A, RAB3IL1, NPR1, CCIN, GS1-124K5.9, DCHS1, FLT4, GAS2L1, ST6GALNAC6, RP11-195C7.2, BEND5, RP11-322N21.2, MUC22, DUX4L27, DUX4L26, ABCD2, RUNX1T1,
RP11-420K14.2, ZNF362, AMMECR1LP1, ZBTB16, GIMAP6, TRBV20-1, PROKR1, ADCY7, TNS2, REXO1L6P, FER1L5, DUX4L34, HAUS8P1, DUX4L17, CCT8L2, RP1-102E24.6, IL9R, PLEKHG5, CEACAM21, TNS1, RP11-347C12.1, ATG14, EBF1, LTBP4, RPL23AP60

Transcription factor: STAT5B (signal transducer and activator of transcription 5B)
